Organism: Mus musculus
Source: miEAA, GO Annotations indirect mature

microRNAs (2):
- mmu-miR-190a-5p
- mmu-miR-541-5p

microRNA set: calcium activated phospholipid scrambling (GO:0061588)
